positive regulation of lipid transport across blood-brain barrier
Bos taurus, Gene Ontology annotations

Any process that activates or increases the frequency, rate or extent of lipid transport across blood-brain barrier.

Identifier: GO:1903002
Synonyms: positive regulation of lipid transport across blood brain barrier; up regulation of lipid transport across blood brain barrier; up-regulation of lipid transport across blood brain barrier; upregulation of lipid transport across blood brain barrier
Parent terms: is a positive regulation of lipid transport; is a positive regulation of transport across blood-brain barrier; is a regulation of lipid transport across blood-brain barrier
Regulates: positively regulates lipid transport across blood-brain barrier
Aspect: biological process
Evidence codes: IEA electronic annotation

Genes annotated directly (1):
- APOE (apolipoprotein E): involved in, IEA
